# GABA receptor binding (GO:0050811)

Organism: Homo sapiens
Source: miEAA, GO Annotations indirect mature

microRNAs (178):
hsa-miR-6501-5p, hsa-miR-214-5p, hsa-miR-4294, hsa-miR-30c-1-3p, hsa-miR-4469, hsa-miR-4649-3p, hsa-miR-3618, hsa-miR-711, hsa-miR-552-3p, hsa-miR-8057, hsa-miR-3175, hsa-miR-218-5p, hsa-miR-92b-3p, hsa-miR-27b-5p, hsa-miR-5195-5p, hsa-miR-5696, hsa-miR-6812-3p, hsa-miR-143-3p, hsa-miR-335-3p, hsa-miR-1910-3p, hsa-miR-377-3p, hsa-miR-4300, hsa-miR-4667-5p, hsa-miR-6867-3p, hsa-miR-939-3p,
hsa-miR-6511a-5p, hsa-miR-139-5p, hsa-miR-6847-3p, hsa-miR-3150a-3p, hsa-miR-424-5p, hsa-miR-4713-5p, hsa-miR-3619-5p, hsa-miR-4524b-5p, hsa-miR-8055, hsa-miR-4685-3p, hsa-miR-19a-3p, hsa-miR-16-5p, hsa-miR-574-3p, hsa-miR-367-5p, hsa-miR-4494, hsa-miR-9500, hsa-miR-6134, hsa-miR-3689d, hsa-miR-3691-3p, hsa-miR-6877-5p, hsa-miR-6851-5p, hsa-miR-329-3p, hsa-miR-504-3p, hsa-miR-4790-3p, hsa-miR-192-5p,
hsa-miR-4668-5p, hsa-miR-4287, hsa-miR-195-5p, hsa-miR-6878-5p, hsa-miR-193b-3p, hsa-miR-1343-5p, hsa-miR-4524a-5p, hsa-miR-6736-3p, hsa-miR-10a-5p, hsa-miR-2392, hsa-miR-374b-3p, hsa-miR-6811-3p, hsa-miR-6781-5p, hsa-miR-8485, hsa-miR-4292, hsa-miR-20a-5p, hsa-miR-298, hsa-miR-484, hsa-miR-129-5p, hsa-miR-342-3p, hsa-miR-4524a-3p, hsa-miR-155-5p, hsa-miR-143-5p, hsa-miR-4423-5p, hsa-miR-15a-5p,
hsa-miR-3613-3p, hsa-miR-766-3p, hsa-miR-122-5p, hsa-miR-3650, hsa-miR-4739, hsa-miR-6887-3p, hsa-miR-6763-5p, hsa-miR-383-5p, hsa-miR-661, hsa-miR-4484, hsa-miR-939-5p, hsa-miR-572, hsa-miR-548p, hsa-miR-497-5p, hsa-miR-6793-3p, hsa-miR-580-3p, hsa-miR-744-3p, hsa-miR-6770-5p, hsa-miR-3162-3p, hsa-miR-4513, hsa-miR-595, hsa-miR-5698, hsa-miR-761, hsa-miR-6726-5p, hsa-miR-4487,
hsa-miR-24-3p, hsa-miR-4772-5p, hsa-miR-224-5p, hsa-miR-181a-5p, hsa-miR-888-3p, hsa-miR-4746-3p, hsa-miR-605-3p, hsa-miR-4694-5p, hsa-miR-4475, hsa-miR-6825-5p, hsa-miR-664b-3p, hsa-miR-383-3p, hsa-miR-4499, hsa-miR-503-5p, hsa-miR-1827, hsa-miR-374b-5p, hsa-miR-26b-5p, hsa-miR-539-5p, hsa-miR-1321, hsa-miR-6852-5p, hsa-miR-32-5p, hsa-miR-6788-5p, hsa-miR-6828-5p, hsa-miR-6838-5p, hsa-miR-6126,
hsa-miR-214-3p, hsa-miR-646, hsa-miR-329-5p, hsa-miR-4308, hsa-miR-9-5p, hsa-miR-4284, hsa-miR-675-5p, hsa-miR-4427, hsa-miR-15b-5p, hsa-miR-7113-3p, hsa-miR-8089, hsa-miR-545-3p, hsa-miR-6855-3p, hsa-miR-4493, hsa-miR-579-3p, hsa-miR-3120-3p, hsa-miR-4466, hsa-miR-361-5p, hsa-miR-30c-2-3p, hsa-miR-6733-5p, hsa-miR-6798-5p, hsa-miR-324-3p, hsa-miR-7977, hsa-miR-4700-5p, hsa-miR-6752-3p,
hsa-miR-6165, hsa-miR-374a-5p, hsa-miR-3153, hsa-miR-877-3p, hsa-miR-5591-5p, hsa-miR-6739-5p, hsa-miR-103a-3p, hsa-miR-1253, hsa-miR-7106-3p, hsa-miR-6799-5p, hsa-miR-629-3p, hsa-miR-19b-3p, hsa-miR-2355-5p, hsa-miR-6731-5p, hsa-miR-4756-5p, hsa-miR-371a-3p, hsa-miR-3140-5p, hsa-miR-6514-3p, hsa-miR-93-5p, hsa-miR-6892-5p, hsa-miR-1267, hsa-miR-6791-5p, hsa-miR-362-3p, hsa-miR-335-5p, hsa-miR-920,
hsa-miR-92a-3p, hsa-miR-8085, hsa-miR-30a-5p
